Organism: Homo sapiens
Source: Enrichr library Jensen TISSUES
Set type: genes or proteins expressed in a tissue or cell type
Resource: http://tissues.jensenlab.org/

Genes (12):
SYP, PGRMC2, KRAS, HRAS, CDX2, CHGA, SST, KRT7, MUC1, CRISP3, TP53, MUC2

Set: Ampulla
